# Majeed syndrome

Organism: Rattus norvegicus
Source: Rat Genome Database disease ontology annotations
Evidence codes: ISO sequence orthology

An autoinflammatory disease characterized by characterized by chronic recurrent multifocal osteomyelitis (CRMO) and congenital dyserythropoietic anemia that has material basis in homozygous mutation in the LPIN2 gene on chromosome 18p11.

Genes annotated directly (1):
- Lpin2 (lipin 2): ISO from CTD; ISO from OMIM; ISO from ClinVar PMID:10969284

Identifier: DOID:0061224
Synonyms: chronic recurrent multifocal osteomyelitis 1, with congenital dyserythropoietic anemia, with or without neutrophilic dermatosis; Chronic recurrent multifocal osteomyelitis, congenital; Chronic Recurrent Multifocal Osteomyelitis, Congenital Dyserythropoietic Anemia, and Neutrophilic Dermatosis; chronic recurrent multifocal osteomyelitis-congenital dyserythropoietic anemia-neutrophilic dermatosis syndrome; Congenital dyserythropoietic anemia and chronic recurrent multifocal osteomyelitis; CRMO1
Parent terms: is a autosomal recessive disease; is a autoinflammatory disease; is a chronic recurrent multifocal osteomyelitis; is a congenital dyserythropoietic anemia
